# T-B-NK- reticular dysgenesis-like severe combined immunodeficiency

Organism: Homo sapiens
Source: Orphanet rare diseases and associated genes

Associated genes (1):
- RAC2 (Rac family small GTPase 2): disease-causing germline mutation(s) (gain of function), PMID:31919089

Identifier: ORPHA:688543
Parent terms: is a T-B-NK- severe combined immunodeficiency; is a T-B- severe combined immunodeficiency
